superoxide dismutase copper chaperone complex
Bos taurus, Gene Ontology annotations

A protein complex which is capable of superoxide dismutase copper chaperone activity.

Identifier: GO:1902694
Parent terms: is a metallochaperone complex
Aspect: cellular component
Evidence codes: IEA electronic annotation

Genes annotated directly (1):
- CCS (copper chaperone for superoxide dismutase): part of, IEA
